# xylan 1,4-beta-xylosidase activity

Organism: Danio rerio
Source: Gene Ontology annotations
Aspect: molecular function
Evidence codes: IEA electronic annotation

Catalysis of the hydrolysis of (1->4)-beta-D-xylans so as to remove successive D-xylose residues from the non-reducing termini.

Genes annotated directly (1):
- idua (alpha-L-iduronidase): enables, IEA

Identifier: GO:0009044
Parent terms: is a xylanase activity
